Transcription factor: ZNF879 (zinc finger protein 879)
Species: Homo sapiens
Database: ChEA3 tissue library, urinary
Content: genes co-expressed with the factor in samples of this tissue

Co-expressed genes (300):
RP3-369A17.6, ELP4, ZFP2, ZFP37, RASL10A, GPRASP3, FAM81B, DPY19L4, SIRPD, GDPD1, BDP1P, RP11-715J22.1, CTD-2350C19.5, CTD-2192J16.17, INMT-MINDY4, CTD-2587H24.4, RP11-578F21.6, TRBV8-2, AK7, HYAL6P, TRAV8-2, DNAI1, AC106901.1, RHOXF1, BTG4P1,
AC002985.3, ZNF555, ZNF136, NDUFV2, RP11-552J9.14, DASS-397D15.5, RP11-31H15.2, RP11-107P7.2, CTD-2054H24.1, RP4-734P14.4, TRBV5-2, RIBC1, ELOCP11, ELOCP16, OR10AK1P, RP11-564H18.1, RP11-716D19.1, PPP1R36, RP11-529A4.15, RP11-726G23.8, RP13-34L8.8, GU182339.12, GU182347.12, TEX28P1, TEX28P2,
AC006390.4, LINC03052, RP1-197O17.3, MTND4LP25, GS1-466O4.3, RP11-248E9.4, CTD-2027I19.2, GXYLT1P1, IGHVII-62-1, CANX, MTND3P3, RP11-552J9.13, CEP19, OR4R1P, DUXAP11, CTD-2230M5.1, RP11-1437A8.7, RP11-23E10.7, AC005042.1, AC006499.9, AC008622.1, AC008641.1, AC010518.3, AC011380.1, AC012363.1,
AC015818.6, AC016734.1, AC018902.1, AC022210.1, AC026449.1, AC055866.1, AC069499.1, AC073130.2, AC087499.8, AC096649.1, AC104581.1, AC105009.1, AC126407.1, AL135842.1, AL138751.1, AL158839.1, AL162426.1, AL356135.1, AP001888.1, CH17-184J24.2, CH17-184J24.3, CH17-184J24.4, CH17-220P3.1, CH17-220P3.2, CH17-220P3.3,
CR759815.1, CR847794.1, CT476828.1, CT476828.10, CT476828.12, CT476828.13, CT476828.14, CT476828.16, CT476828.17, CT476828.18, CT476828.19, CT476828.2, CT476828.23, CT476828.24, CT476828.25, CT476828.3, CT476828.4, CT476828.6, CT476828.9, CTD-3216D2.4, DASS-397D15.4, GU182339.6, GU182354.3, GU182358.3, IGHD1-1,
IGHD1-14, IGHD1-20, IGHD1-26, IGHD1-7, IGHD1OR15-1A, IGHD1OR15-1B, IGHD2-21, IGHD2-8, IGHD4-11, IGHD4-17, IGHD4-23, IGHD4-4, IGHD4OR15-4A, IGHD4OR15-4B, IGHD5-12, IGHD5-18, IGHD5-24, IGHD5-5, IGHD5OR15-5A, IGHD5OR15-5B, IGHD6-13, IGHD6-19, IGHD6-25, IGHD6-6, IGHD7-27,
IGHV1OR16-2, IGHVIII-22-2, NMTRS-TGA3-1, OFD1P13Y, RP1-66C13.2, RP11-144A16.5, RP11-145M9.2, RP11-157B13.10, RP11-23E10.5, RP11-324E6.8, RP11-32B5.4, RP11-432M8.4, RP11-467N20.8, RP11-483E23.12, RP11-536P16.11, RP11-733D4.2, RP6-166C19.17, RP6-166C19.18, RP6-166C19.20, RP6-166C19.23, SPDYE13, TRBD1, TRDD1, TRDD2, TRDD3,
TSPY16P, USP9YP24, WI2-1043J20.1, XXBAC-BCX105G6.11, MTND1P12, RP11-450H5.3, ELOCP12, ELOCP6, MTND1P1, RP11-552E4.4, GU182353.5, RP11-395E19.5, CDY8P, IGHVIII-5-1, RP11-932O9.3, RP11-1437A8.2, RP11-366N18.5, RP11-100N3.2, RAB9AP2, RAB9AP5, IGHVII-65-1, RP1-91N13.1, RP11-485B17.3, USP9YP12, AF196972.10,
RUFY1, RP11-790L1.3, RP11-536P16.8, USP9YP16, USP9YP11, HPRT1P3, TMEM209, C9orf50, RP11-56L13.6, USP9YP23, RP11-93B21.1, RP11-726G23.6, ELOCP10, ELOCP34, HSFY7P, HSFY8P, USP9YP27, GU182354.5, RP11-586K12.7, RPS29P28, CH17-223I5.10, REXO1L10P, DEFA7P, RP11-313I2.8, RPL18AP17,
RP11-17E15.1, CTD-2533K21.2, AC007322.5, RP11-281H11.2, RP11-390C19.1, ELOCP35, USP9YP18, AC133104.2, RP11-147B8.3, PNPLA4P1, CH17-223I5.7, TRDJ1, RP6-166C19.12, RP6-166C19.13, RP6-166C19.15, RP6-166C19.19, RP6-166C19.21, TMEM59, RAB11AP2, RP11-474O21.2, RP11-241N4.2, AC017019.1, MED13P1, RP13-77O11.12, AC010086.5,
RP11-321E2.11, RP5-874C20.8, AC004866.1, RP11-573C10.1, RP11-651H2.1, RP11-421B23.2, AC010154.2, MTND4LP19, RPS28P1, LCE3B, AP000351.1, RP11-424E7.5, ARL2BPP10, MTCYBP6, RP11-19P22.2, IGKV3-25, VN1R36P, RP11-153F5.2, IGHVIII-25-1, RP11-507A3.1, RP11-373F14.1, IGHVIII-5-2, IGKV3D-34, CDY12P, CDY13P,
IGKV2D-19, TTC5, RP1-85D24.4, AC008834.2, OR5BM1P, IGHV8-51-1, RP11-630H24.3, KB-1410C5.4, RP1-169P22.2, MTND3P24, ASIP, RP11-441G8.1, SNF8, RP11-586K12.5, RP11-856M7.7, RP5-1014O16.9, LSM1P2, RP11-27G13.5, RNF32, YWHAEP2, CTD-2331H12.9, ZNF114P1, TCEANC, RP5-1114G22.1, HLA-N
